# PE(18:0/16:0)

Organism: Homo sapiens
Source: Harmonizome dataset HMDB Metabolites of Enzymes
Set type: metabolite
Association: protein-metabolite associations by manual literature curation
Measurement: association by literature curation

Genes (42):
ABHD4, ATP10A, ATP10B, ATP10D, ATP11A, ATP11B, ATP11C, ATP8A1, ATP8A2, ATP8B1, ATP8B2, ATP8B3, ATP8B4, ATP9A, CEPT1, NAPEPLD, PEBP1, PEBP4, PEMT, PISD, PLA2G10, PLA2G12B, PLA2G1B, PLA2G2D, PLA2G2E,
PLA2G2F, PLA2G3, PLA2G4A, PLA2G4B, PLA2G5, PLA2G6, PLD1, PLD2, PLD3, PLD4, PLSCR1, PLSCR2, PLSCR3, PLSCR4, PLSCR5, PLTP, SELENOI

Link: http://www.hmdb.ca/metabolites/HMDB08989
